GO term: regulation of synapse structural plasticity
Species: Homo sapiens
Database: Gene Ontology annotations
Description: Any process that modulates the frequency, rate or extent of synapse structural plasticity. Synapse structural plasticity is a type of cytoskeletal remodeling; this remodeling is induced by stimuli that can lead to long term potentiation and it can be activity-dependent or -independent. Examples of cytoskeletal changes include the formation of new spines and increase in spine size; this can be accompanied by the insertion of greater numbers of glutamate (or other neurotransmitter) receptors into the post-synaptic membrane.
Identifier: GO:0051823
Synonyms: regulation of synaptic structural plasticity
Parent terms: is a regulation of synapse organization
Child terms with annotated genes: positive regulation of synapse structural plasticity (3)
Aspect: biological process
Evidence codes: IEA electronic annotation; ISS sequence or structural similarity; TAS traceable author statement

Genes annotated directly (4):
- CAMK2B (calcium/calmodulin dependent protein kinase II beta): involved in, TAS PMID:18817731
- CHRNA7 (cholinergic receptor nicotinic alpha 7 subunit): involved in, IEA
- CTNNA2 (catenin alpha 2): involved in, ISS; IEA
- DRD2 (dopamine receptor D2): involved in, IEA

Further genes annotated to more specific terms (3):
- CAMK1 (calcium/calmodulin dependent protein kinase I)
- FRMPD4 (FERM and PDZ domain containing 4)
- SHANK3 (SH3 and multiple ankyrin repeat domains 3)
